Organism: Sus scrofa
Source: Gene Ontology annotations
Aspect: biological process
Evidence codes: IBA biological aspect of ancestor; IEA electronic annotation

Genes annotated directly (4):
- NDC80 (NDC80 kinetochore complex component): involved in, IEA; IBA
- CENPC (centromere protein C): involved in, IBA
- MAD1L1 (mitotic arrest deficient 1 like 1): involved in, IBA
- NUF2 (NUF2 component of NDC80 kinetochore complex): involved in, IBA

Genes annotated directly: involved in, IEA (8):
CDT1, SKA2, KIF2C, SKA3, CEP192, MIS12, SKA1, CENPE

Further genes annotated to more specific terms (1):
AURKB

GO term: attachment of mitotic spindle microtubules to kinetochore
The cellular process in which spindle microtubules become physically associated with the proteins making up the kinetochore complex in mitosis.
Identifier: GO:0051315
Synonyms: attachment of spindle microtubules to kinetochore involved in mitosis; attachment of spindle microtubules to kinetochore involved in mitotic sister chromatid segregation; attachment of spindle microtubules to mitotic chromosome
Parent terms: is a attachment of spindle microtubules to kinetochore; is a mitotic cell cycle process; part of mitotic metaphase chromosome alignment
Child terms with annotated genes: lateral attachment of mitotic spindle microtubules to kinetochore (1); mitotic sister chromatid biorientation (1)
